Disease: neurodevelopmental disorder with hypotonia and seizures
Species: Homo sapiens
Database: GenCC gene-disease validity submissions
Identifier: MONDO:0968979

Genes (1):
- OTUD7A (OTU deubiquitinase 7A): moderate (autosomal recessive, PanelApp Australia) PMID:29395074 PMID:29395075
